Alzheimer's disease 9
Mus musculus, Alliance of Genome Resources disease annotations

An Alzheimer's disease that has material basis in heterozygous mutation in the ABCA7 gene on chromosome 19p13.3.

Identifier: DOID:0111364
Synonyms: ABCA7-related condition; AD9; Alzheimer's disease 9, late onset; Alzheimer disease 9; Alzheimer disease 9, late-onset
Parent terms: is a autosomal dominant disease; is a Alzheimer's disease
Evidence codes: IEA electronic annotation

Associated genes (1):
- Abca7 (ATP-binding cassette, sub-family A member 7): implicated via orthology, IEA based on ABCA7 (Hsa)
